Gene set: protein N-linked glycosylation via asparagine
Species: Homo sapiens
Database: Harmonizome dataset GO Biological Process Annotations 2023
Description: The glycosylation of protein via the N4 atom of peptidyl-asparagine forming N4-glycosyl-L-asparagine; the most common form is N-acetylglucosaminyl asparagine; N-acetylgalactosaminyl asparagine and N4 glucosyl asparagine also occur. This modification typically occurs in extracellular peptides with an N-X-(ST) motif. Partial modification has been observed to occur with cysteine, rather than serine or threonine, in the third position; secondary structure features are important, and proline in the second or fourth positions inhibits modification. (Gene Ontology, GO_0018279)
Link: http://amigo.geneontology.org/amigo/term/GO_0018279
Set type: biological process
Association: gene-biological process associations from curated gene annotations
Measurement: association by literature curation

Genes (24):
ALG5, ALG8, B4GALNT2, DAD1, DDOST, DERL3, DPM1, FUT8, MAGT1, MGAT1, MGAT2, MGAT5, NUDT14, OST4, OSTC, PSMD2, RPN2, ST6GAL1, STT3A, STT3B, TUSC3, UBE2J1, UGGT1, UGGT2
